Disease: Urethritis
Species: Homo sapiens
Database: DisGeNET, all sources
UMLS: C0041976
Class: Disease or Syndrome

Score below 0.1, mostly text-mined (9):
- GSS (glutathione synthetase)
- CFH (complement factor H)
- IGHA1 (immunoglobulin heavy constant alpha 1)
- CCL18 (C-C motif chemokine ligand 18)
- SULT2A1 (sulfotransferase family 2A member 1)
- TFRC (transferrin receptor)
- ZAP70 (zeta chain of T cell receptor associated protein kinase 70)
- ST11 (suppression of tumorigenicity 11 (pancreas))
- CUL9 (cullin 9)
